# Dengue virus 4 envelope protein E (gene: flavivirus polyprotein)

Organism: Homo sapiens
Source: Enrichr library Virus-Host PPI P-HIPSTer 2020
Set type: human proteins that interact, or are predicted to interact, with a virus or viral protein
Resource: http://phipster.org/

Genes (94):
APOA4 APP ARHGEF11 ARHGEF4 ATM B2M BAG3 BRCA1 CD101 CD244 CD4 CD7 CD8A CD8B CSNK2A1 CTLA4 CTNNB1 CUL1 CUL3 DAAM1 DIAPH1 DTX3 EP300 ESR1 EVL
EZR FASLG FMNL1 FN1 GPA33 GRB2 GRK2 HAPLN1 HSP90AA1 HSP90AB1 HSPA4 HSPA8 IGSF3 IGSF6 IGSF8 IGSF9 ITGA4 JAM3 KIR2DL3 KIR3DS1 LILRB1 LILRB2 MPZ MPZL3 MSN
MXRA8 NCAN NPTN PDE4D PFAS PSMD1 PSMD4 PSME1 PSME2 PSME3 PTK2 Q6P2N6 RAD23B SCN2B SCN3B SFN SIRPA SIRPB1 SIRPB2 SMAD3 SQSTM1 SRC SRPK2 STAT1 STAT2
STAT3 TLN1 TREM2 TRGV3 TTN UBC UBD VARS1 VCAM1 VPREB3 VSTM2B VSTM4 WASF1 YWHAB YWHAE YWHAG YWHAH YWHAQ YWHAZ
